lateral ganglion(WBbt:0005105)
Caenorhabditis elegans, WormEnrichr library Anatomic Associations WormBase 2018

Set type: genes associated with an anatomical structure

Genes (17):
- mfb-1 (F-box domain-containing protein)
- tba-1 (Tubulin alpha chain)
- daf-14 (Smad-related protein daf-14)
- nhx-5 (Sodium/hydrogen exchanger)
- daf-4 (Cell surface receptor daf-4;Serine/threonine-protein kinase receptor;receptor protein serine/threonine kinase)
- ZK643.5 (uncharacterized protein)
- skn-1 (BZIP domain-containing protein;Protein skinhead-1)
- nhr-66 (Nuclear hormone receptor family member nhr-66)
- qui-1 (Protein qui-1)
- rsbp-1 (Abi_C domain-containing protein)
- nhr-50 (Nuclear receptor domain-containing protein)
- lin-10 (Protein lin-10)
- nhr-84 (Nuclear Hormone Receptor family)
- kin-29 (Serine/threonine-protein kinase kin-29)
- pkc-1 (Protein kinase C;Protein kinase C-like 1B)
- nlp-1 (Neuropeptide-like protein 1)
- dyn-1 (Dynamin)
